Structure: pharyngo-tympanic tube
Species: Mus musculus
Database: Alliance of Genome Resources curated wild-type expression
Identifier: EMAPA:17601
Parent terms: part of middle ear
Child terms with annotated genes: pharyngo-tympanic tube epithelium (8); pharyngo-tympanic tube gland (1)
Aspect: anatomical structure

Genes expressed here (259):
- Megf6: (TS23, RNA in situ) PMID:21267068
- Grb7: (TS23, RNA in situ) PMID:21267068
- Dsg2: (TS23, RNA in situ) PMID:21267068
- Zfp219: (TS23, RNA in situ) PMID:21267068
- Dock7 (dedicator of cytokinesis 7): (TS23, RNA in situ) PMID:21267068
- Mir291a: (TS23, RNA in situ) PMID:21267068
- Zfp462: (TS23, RNA in situ) PMID:21267068
- Fzd6: (TS23, RNA in situ) PMID:21267068
- Zfp87: (TS23, RNA in situ) PMID:21267068
- Hmga1b: (TS23, RNA in situ) PMID:21267068
- Nr5a2 (nuclear receptor subfamily 5, group A, member 2): (TS23, RNA in situ) PMID:21267068
- Prrx1: (TS23, RNA in situ) PMID:21267068
- Cd34: (TS23, RNA in situ) PMID:21267068
- Bmp3: (TS23, RNA in situ) PMID:21267068
- Nectin4 (nectin cell adhesion molecule 4): (TS23, RNA in situ) PMID:21267068
- Pdxk: (TS23, RNA in situ) PMID:21267068
- Ngf: (TS23, RNA in situ) PMID:21267068
- Perp: (TS23, RNA in situ) PMID:21267068
- Prxl2a: (TS23, RNA in situ) PMID:21267068
- Ezr (ezrin): (TS23, RNA in situ) PMID:21267068
- Kdm5b (lysine demethylase 5B): (TS22, RNA in situ) PMID:14516692
- Emp2: (TS23, RNA in situ) PMID:21267068
- Uqcrh: (TS23, RNA in situ) PMID:21267068
- Esrp2: (TS23, RNA in situ) PMID:21267068
- Ripk4: (TS23, RNA in situ) PMID:21267068
- Slc35b4: (TS23, RNA in situ) PMID:21267068
- Wnt7b: (TS23, RNA in situ) PMID:21267068
- Sik1: (TS23, RNA in situ) PMID:21267068
- Krt18: (TS23, RNA in situ) PMID:21267068
- Phf14: (TS23, RNA in situ) PMID:21267068
- Upk1b: (TS23, RNA in situ) PMID:21267068
- Smad3: (TS23, RNA in situ) PMID:21267068
- Herc3: (TS23, RNA in situ) PMID:21267068
- Gm16434 (predicted gene 16434): (TS23, RNA in situ) PMID:21267068
- Reg3g: (TS28, RNA in situ) PMID:21681751; (TS26, RNA in situ) PMID:21681751; 1 more
- Man1a: (TS23, RNA in situ) PMID:21267068
- Myh9: (TS23, RNA in situ) PMID:21267068
- Rab38: (TS23, RNA in situ) PMID:21267068
- Abhd17c: (TS23, RNA in situ) PMID:21267068
- Trim29: (TS23, RNA in situ) PMID:21267068
- Hs6st1: (TS23, RNA in situ) PMID:21267068
- Jup: (TS23, RNA in situ) PMID:21267068
- Erbb2: (TS23, RNA in situ) PMID:21267068
- Capg: (TS23, RNA in situ) PMID:21267068
- Igsf9: (TS23, RNA in situ) PMID:21267068
- Arhgef19: (TS23, RNA in situ) PMID:21267068
- Nrarp: (TS23, RNA in situ) PMID:21267068
- Ap1m2: (TS23, RNA in situ) PMID:21267068
- Zfp664 (zinc finger protein 664): (TS23, RNA in situ) PMID:21267068
- Zeb2: (TS23, RNA in situ) PMID:21267068
- Pard6g: (TS23, RNA in situ) PMID:21267068
- Mycl: (TS23, RNA in situ) PMID:21267068
- Arhgap25 (Rho GTPase activating protein 25): (TS23, RNA in situ) PMID:21267068
- Calb1: (TS23, RNA in situ) PMID:21267068
- Ube2e1 (ubiquitin-conjugating enzyme E2E 1): (TS23, RNA in situ) PMID:21267068
- Scnn1g (sodium channel, nonvoltage-gated 1 gamma): (TS23, RNA in situ) PMID:21267068
- Pkp1: (TS23, RNA in situ) PMID:21267068
- Mt2 (metallothionein 2): (TS23, RNA in situ) PMID:21267068
- Pdgfc: (TS23, RNA in situ) PMID:21267068
- Fras1: (TS23, RNA in situ) PMID:21267068
- Dtx2 (deltex 2, E3 ubiquitin ligase): (TS23, RNA in situ) PMID:21267068
- Uhrf1: (TS23, RNA in situ) PMID:21267068
- Dchs2: (TS23, RNA in situ) PMID:21267068
- Arl8b (ADP-ribosylation factor-like 8B): (TS23, RNA in situ) PMID:21267068
- Taco1: (TS23, RNA in situ) PMID:21267068
- Gjb3: (TS23, RNA in situ) PMID:21267068
- Med14: (TS23, RNA in situ) PMID:21267068
- Txnrd1: (TS23, RNA in situ) PMID:21267068
- Dazap2 (DAZ associated protein 2): (TS23, RNA in situ) PMID:21267068
- Wnt6: (TS23, RNA in situ) PMID:21267068
- Cdca7l: (TS23, RNA in situ) PMID:21267068
- Cyp2f2: (TS23, RNA in situ) PMID:21267068
- Foxc2: (TS23, RNA in situ) PMID:21267068
- Pdlim1: (TS23, RNA in situ) PMID:21267068
- Mfge8: (TS23, RNA in situ) PMID:21267068
- Dcaf4: (TS23, RNA in situ) PMID:21267068
- Cdkn1a: (TS26, RNA in situ) PMID:9651526
- Snx5 (sorting nexin 5): (TS23, RNA in situ) PMID:21267068
- Fermt1: (TS23, RNA in situ) PMID:21267068
- Pax1: (TS23, RNA in situ) PMID:21267068
- Dhcr24: (TS23, RNA in situ) PMID:21267068
- Tmem70: (TS23, RNA in situ) PMID:21267068
- Atf7ip: (TS24, RNA in situ) PMID:10777215; (TS22, RNA in situ) PMID:10777215
- Psma1: (TS23, RNA in situ) PMID:21267068
- Frk: (TS23, RNA in situ) PMID:21267068
- Plekha7: (TS23, RNA in situ) PMID:21267068
- Cblc: (TS23, RNA in situ) PMID:21267068
- Twist2: (TS23, RNA in situ) PMID:21267068
- Apex1: (TS23, RNA in situ) PMID:21267068
- Elf1 (E74 like ETS transcription factor 1): (TS23, RNA in situ) PMID:21267068
- 2900026A02Rik: (TS23, RNA in situ) PMID:21267068
- Mapk13: (TS23, RNA in situ) PMID:21267068
- Muc5b: (TS27, immunohistochemistry) PMID:39422348; (TS26, immunohistochemistry) PMID:39422348; 3 more
- Arid1a: (TS23, RNA in situ) PMID:21267068
- Tlx1: (TS23, RNA in situ) PMID:21267068
- Dgkz: (TS23, RNA in situ) PMID:21267068
- Ier5l: (TS23, RNA in situ) PMID:21267068
- Tfap2b: (TS23, RNA in situ) PMID:21267068
- Krt16: (TS23, RNA in situ) PMID:21267068
- Irf6: (TS23, RNA in situ) PMID:21267068
- Ppp1r3b: (TS23, RNA in situ) PMID:21267068
- Mdm2: (TS26, RNA in situ) PMID:9651526
- Extl3: (TS23, RNA in situ) PMID:21267068
- Grhl3: (TS23, RNA in situ) PMID:21267068
- F3: (TS23, RNA in situ) PMID:21267068
- Col17a1 (collagen, type XVII, alpha 1): (TS23, RNA in situ) PMID:21267068
- Astn2: (TS23, RNA in situ) PMID:21267068
- Lin7a: (TS23, RNA in situ) PMID:21267068
- Barx2: (TS23, RNA in situ) PMID:21267068
- Grhl2: (TS23, RNA in situ) PMID:21267068
- Nfil3: (TS23, RNA in situ) PMID:21267068
- Hpn: (TS23, RNA in situ) PMID:12744720
- Eps8l2: (TS23, RNA in situ) PMID:21267068
- Pdgfa: (TS23, RNA in situ) PMID:21267068
- Muc5ac: (TS28, immunohistochemistry) PMID:39422348; (TS24, immunohistochemistry) PMID:39422348; 4 more
- Mfsd2a: (TS23, RNA in situ) PMID:21267068
- Sack1f: (TS23, RNA in situ) PMID:21267068
- Pbx3: (TS23, RNA in situ) PMID:21267068
- Trp63: (TS23, RNA in situ) PMID:21267068
- Gjb2: (TS21, knock-in reporter) PMID:14686892; (TS23, RNA in situ) PMID:21267068
- Krt6a: (TS23, RNA in situ) PMID:21267068
- Dsc2: (TS23, RNA in situ) PMID:21267068
- Dhx9: (TS23, RNA in situ) PMID:21267068
- Vav3: (TS23, RNA in situ) PMID:21267068
- Psmd12: (TS23, RNA in situ) PMID:21267068
- Rnf138: (TS23, RNA in situ) PMID:21267068
- Gata3 (GATA binding protein 3): (TS23, RNA in situ) PMID:21267068
- Krt8: (TS23, RNA in situ) PMID:21267068
- Luzp1: (TS23, RNA in situ) PMID:21267068
- Slc39a10: (TS23, RNA in situ) PMID:21267068
- Slc24a5: (TS23, RNA in situ) PMID:21267068
- Acot1: (TS23, RNA in situ) PMID:21267068
- Map3k1: (TS23, RNA in situ) PMID:21267068
- Dgka (diacylglycerol kinase, alpha): (TS23, RNA in situ) PMID:21267068
- Dennd2c: (TS23, RNA in situ) PMID:21267068
- Krt19: (TS23, RNA in situ) PMID:21267068
- Tpd52: (TS23, RNA in situ) PMID:21267068
- Col18a1 (collagen, type XVIII, alpha 1): (TS23, RNA in situ) PMID:21267068
- Acvr2b: (TS23, RNA in situ) PMID:21267068
- 4930555G01Rik: (TS23, RNA in situ) PMID:21267068
- Spint2: (TS23, RNA in situ) PMID:21267068
- F11r: (TS23, RNA in situ) PMID:21267068
- Mt1: (TS23, RNA in situ) PMID:21267068
- Ppil1: (TS23, RNA in situ) PMID:21267068
- Ifnlr1 (interferon lambda receptor 1): (TS23, RNA in situ) PMID:21267068
- Adi1 (acireductone dioxygenase 1): (TS23, RNA in situ) PMID:21267068
- Tnc: (TS23, RNA in situ) PMID:21267068
- Efna1: (TS23, RNA in situ) PMID:21267068
- Bbs9: (TS23, RNA in situ) PMID:21267068
- Atl2: (TS23, RNA in situ) PMID:21267068
- Inhba: (TS23, RNA in situ) PMID:21267068
- Ivns1abp: (TS23, RNA in situ) PMID:21267068
- 1700025G04Rik: (TS23, RNA in situ) PMID:21267068
- Tgif2: (TS23, RNA in situ) PMID:21267068
- Smarca4: (TS23, RNA in situ) PMID:21267068
- Galnt18: (TS23, RNA in situ) PMID:21267068
- Krt13: (TS23, RNA in situ) PMID:21267068
- Jag2: (TS23, RNA in situ) PMID:21267068
- Kpna1: (TS23, RNA in situ) PMID:21267068
- Acsl5: (TS23, RNA in situ) PMID:21267068
- Large2: (TS23, RNA in situ) PMID:21267068
- Tmprss6: (TS23, RNA in situ) PMID:12744720
- Lamb1: (TS23, RNA in situ) PMID:21267068
- Tacstd2: (TS23, RNA in situ) PMID:21267068
- F8a (factor 8-associated gene A): (TS23, RNA in situ) PMID:21267068
- Scn5a: (TS23, RNA in situ) PMID:21267068
- Gm5648: (TS23, RNA in situ) PMID:21267068
- Stxbp2: (TS23, RNA in situ) PMID:21267068
- Micall1: (TS23, RNA in situ) PMID:21267068
- Mir291b: (TS23, RNA in situ) PMID:21267068
- Adgrg1: (TS23, RNA in situ) PMID:21267068
- Vill (villin-like): (TS23, RNA in situ) PMID:21267068
- Tshz1: (TS23, RNA in situ) PMID:21267068
- Itga3: (TS23, RNA in situ) PMID:21267068
- Krt5: (TS23, RNA in situ) PMID:21267068
- Epcam: (TS23, RNA in situ) PMID:21267068
- Pgrmc2 (progesterone receptor membrane component 2): (TS23, RNA in situ) PMID:21267068
- Pla2g4a: (TS23, RNA in situ) PMID:21267068
- Zfp599: (TS23, RNA in situ) PMID:21267068
- Tle3 (transducin-like enhancer of split 3): (TS24, RNA in situ) PMID:8989517
- Spon1: (TS23, RNA in situ) PMID:21267068
- Egfr: (TS23, RNA in situ) PMID:21267068
- Slc12a2 (solute carrier family 12, member 2): (TS23, RNA in situ) PMID:21267068
- Kyat1: (TS23, RNA in situ) PMID:21267068
- Spats2l: (TS23, RNA in situ) PMID:21267068
- Cetn3: (TS23, RNA in situ) PMID:21267068
- Krt15: (TS23, RNA in situ) PMID:21267068
- Sox9: (TS23, RNA in situ) PMID:21267068
- Zbtb7b (zinc finger and BTB domain containing 7B): (TS23, RNA in situ) PMID:21267068
- Cd9: (TS23, RNA in situ) PMID:21267068
- Sostdc1: (TS23, RNA in situ) PMID:21267068
- Nherf1: (TS23, RNA in situ) PMID:21267068
- Hip1r: (TS23, RNA in situ) PMID:21267068
- Kif2c: (TS23, RNA in situ) PMID:21267068
- Gm3099: (TS23, RNA in situ) PMID:21267068
- Hes1: (TS23, RNA in situ) PMID:21267068
- Emb: (TS23, RNA in situ) PMID:21267068
- Scd3: (TS23, RNA in situ) PMID:21267068
- Lama5: (TS23, RNA in situ) PMID:21267068
- Ist1: (TS23, RNA in situ) PMID:21267068
- Dsp: (TS23, RNA in situ) PMID:21267068
- Ppp1r13l: (TS23, RNA in situ) PMID:21267068
- Jag1: (TS23, RNA in situ) PMID:21267068
- Pus3: (TS23, RNA in situ) PMID:21267068
- Nop14: (TS23, RNA in situ) PMID:21267068
- Svil: (TS23, RNA in situ) PMID:21267068
- Tbx1 (T-box 1): (TS20, RNA in situ) PMID:25452432
- Casp6 (caspase 6): (TS23, RNA in situ) PMID:21267068
- Art1: (TS23, RNA in situ) PMID:21267068
- Ece1 (endothelin converting enzyme 1): (TS23, RNA in situ) PMID:21267068
- Bdh1: (TS23, RNA in situ) PMID:21267068
- Cldn4: (TS23, RNA in situ) PMID:21267068
- Lama3: (TS23, RNA in situ) PMID:21267068
- Kif13a: (TS23, RNA in situ) PMID:21267068
- Flrt3: (TS23, RNA in situ) PMID:21267068
- Snx31: (TS23, RNA in situ) PMID:21267068
- Bcl11a: (TS23, RNA in situ) PMID:21267068
- Sptlc3: (TS23, RNA in situ) PMID:21267068
- Plekhg3: (TS23, RNA in situ) PMID:21267068
- Prr15: (TS21, RNA in situ) PMID:12768423
- Orc5: (TS23, RNA in situ) PMID:21267068
- Serpinb5: (TS23, RNA in situ) PMID:21267068
- Krt10: (TS23, RNA in situ) PMID:21267068
- Mrps27 (mitochondrial ribosomal protein S27): (TS23, RNA in situ) PMID:21267068
- Psen1: (TS23, RNA in situ) PMID:21267068
- Stk40: (TS23, RNA in situ) PMID:21267068
- Cxadr (coxsackie virus and adenovirus receptor): (TS23, RNA in situ) PMID:21267068
- Htra1: (TS23, RNA in situ) PMID:21267068
- Runx1 (runt related transcription factor 1): (TS23, RNA in situ) PMID:21267068
- St14: (TS23, RNA in situ) PMID:21267068
- Suclg2: (TS23, RNA in situ) PMID:21267068
- Aimp1: (TS21, RNA in situ) PMID:10878614
- Lrrc32: (TS22, RNA in situ) PMID:8840187
- Cdcp1: (TS23, RNA in situ) PMID:21267068
- Krt7: (TS23, RNA in situ) PMID:21267068
- Cebpa: (TS23, RNA in situ) PMID:21267068
- Gm6676: (TS23, RNA in situ) PMID:21267068
- Axin2: (TS23, RNA in situ) PMID:21267068
- Cadm1: (TS23, RNA in situ) PMID:21267068
- Adgre1: (TS22, immunohistochemistry) PMID:39422348; (TS23, immunohistochemistry) PMID:39422348; 7 more
- Hmga1: (TS23, RNA in situ) PMID:21267068
- Bmp5: (TS23, RNA in situ) PMID:21267068
- Frem2: (TS23, RNA in situ) PMID:21267068
- Maoa: (TS23, RNA in situ) PMID:21267068
- Firre: (TS23, RNA in situ) PMID:21267068
- Sema3f: (TS23, RNA in situ) PMID:21267068
- Tacc1: (TS24, immunohistochemistry) PMID:16496324
- Gpc4: (TS23, RNA in situ) PMID:21267068
- Ccn2 (cellular communication network factor 2): (TS23, RNA in situ) PMID:21267068
- Rcc2: (TS23, RNA in situ) PMID:21267068
- Mir204: (TS23, RNA in situ) PMID:21267068
- Dstn: (TS23, RNA in situ) PMID:21267068
- Paqr6: (TS23, RNA in situ) PMID:21267068
- Rab27b: (TS23, RNA in situ) PMID:21267068
- Tcaf2: (TS23, RNA in situ) PMID:21267068
- Fiz1: (TS23, RNA in situ) PMID:21267068
- Mtx1: (TS23, RNA in situ) PMID:21267068
- Btf3: (TS23, RNA in situ) PMID:21267068
- Nme7: (TS23, RNA in situ) PMID:21267068

Further genes annotated to more specific terms (5):
Cfap161 Eya4 Fbxo11 Npnt Rarg
